ComK – Competence iModulon
Bacillus subtilis 168, iModulonDB, dataset nicolas

Regulator: ComK
Function: DNA transport, pseudopilus, recombination machinery, and regulatory proteins for competence
Category: Lifestyles
Overlap with the known regulon: precision 61%, recall 41%
Method: independent component analysis of an RNA expression compendium
Expression variance explained: 0.97%

Member genes:
- S1 (new_1_148): 5'UTR of dnaA
- ybdK (BSU_02010): two-component sensor kinase [Signal transduction]
- ycbP (BSU_02590): unknown [Function unknown]
- S98 (new_282233_283231_c): 5'UTR of ycbP
- yckA (BSU_03370): unknown [Inorganic ion transport and metabolism]
- yckB (BSU_03380): unknown [Amino acid transport and metabolism]
- S122 (new_368894_371728_c): intergenic region
- nin (BSU_03420): inhibitor of the DNA degrading activity of [[protein|99581CC6AFFA2D1392748B4D9C99DEF8B7601F75]] [Function unknown]
- nucA (BSU_03430): membrane-associated nuclease [Cell wall/membrane/envelope biogenesis]
- S125 (new_372801_375944): 5'UTR of hxlR
- hxlR (BSU_03470): [SW|MarR family|MarR/DUF24 family] transcription activator [Transcription]
- rapH (BSU_06830): response regulator aspartate phosphatase [Function unknown]
- phrH (BSU_06839): secreted regulator of the activity of phosphatase [[protein|BA85E2C2E2A6B76FAFA31EBDBF466324C9B021C8]]
- S245 (new_752253_752357): intergenic region
- comK (BSU_10420): competence transcription factor (CTF) [Transcription]
- S366 (new_1117688_1117833): intergenic region
- S367 (new_1117924_1118790): intergenic region
- S413 (new_1229850_1229914): 5'UTR of coiA
- coiA (BSU_11530): unknown [Function unknown]
- dprA (BSU_16110): recombination mediator protein [Replication, recombination and repair]
- S925 (new_2555662_2555886_c): 3'UTR of spoIIIL
- spoIIIL (BSU_24660): component of the [[protein|SpoIIIA]]-[[protein|3282D2C25468776881778006F182FCF322C4821D]] trans-envelope complex [Function unknown]
- comGG (BSU_24670): minor pseudopilin
- comGF (BSU_24680): DNA transport machinery
- comGE (BSU_24690): minor pseudopilin [Intracellular trafficking and secretion]
- comGD (BSU_24700): minor pseudopilin
- comGC (BSU_24710): major pseudopilin [Intracellular trafficking and secretion]
- comGB (BSU_24720): DNA transport machinery [Cell motility]
- comGA (BSU_24730): traffic ATPase [Cell motility]
- S962 (new_2637203_2637542_c): independent transcript
- comEC (BSU_25570): DNA channel [Function unknown]
- comEB (BSU_25580): late competence protein [Nucleotide transport and metabolism]
- comEA (BSU_25590): membrane DNA receptor [Replication, recombination and repair]
- S963 (new_2641195_2642042_c): 5'UTR of comEA
- comC (BSU_28070): processing protease [Cell motility]
- S1175 (new_3146090_3146171_c): 5'UTR of mntA
- comFC (BSU_35450): unknown [Function unknown]
- comFB (BSU_35460): unknown [Function unknown]
- comFA (BSU_35470): ATP-binding protein [Replication, recombination and repair]
- S1354 (new_3643957_3645689): independent transcript
- S1398 (new_3740032_3740104_c): intergenic region
- S1399 (new_3740106_3740205_c): 3'UTR of ssbB
- ssbB (BSU_36310): single-strand DNA-binding protein [Replication, recombination and repair]
- S1458 (new_3862327_3866553): 5'UTR of hemQ
- sacX (BSU_38410): sucrose-specific [[category|SW 1.2.2|PTS]] permease, EIIBC component
- sacY (BSU_38420): transcriptional antiterminator
- yyaF (BSU_40920): GTP-binding protein/ GTPase [Translation, ribosomal structure and biogenesis]
- S1579 (new_4213186_4215471): independent transcript
- S1583 (new_4215473_4215670): independent transcript
